CFTR Expression in Epithelial Cells (Class I Mutations)
Homo sapiens, Enrichr library Elsevier Pathway Collection

Set type: genes taking part in a curated pathway
Resource: http://www.transgene.ru/disease-pathways/

Genes (22):
ADRB2 ATF1 CFTR CREB1 GNAQ GNAS IL1B IL1R1 IL1RAP IRAK1 IRAK4 ITPR1 MAP2K3 MAP2K6 MAP3K5 MAP3K7 MAPK14 MYD88 NFKBIA P2RY2 PLCB1 TRAF6
